# phosphoglycolate phosphatase activity

Organism: Canis lupus familiaris
Source: Gene Ontology annotations
Aspect: molecular function
Evidence codes: IEA electronic annotation

Catalysis of the reaction: 2-phosphoglycolate + H2O = glycolate + phosphate.

Genes annotated directly (2):
- APTX (aprataxin): enables, IEA
- PGP (phosphoglycolate phosphatase): enables, IEA

Identifier: GO:0008967
Parent terms: is a phosphatase activity
